GO term: mRNA cis splicing, via spliceosome
Species: Mus musculus
Database: Gene Ontology annotations
Description: The joining together, after removal of an intervening sequence composed of one or more introns, of two segments of the same RNA molecule via spliceosomal catalysis to produce an mRNA composed only of exon sequences that all came from the same primary transcript.
Identifier: GO:0045292
Synonyms: nuclear mRNA cis splicing, via spliceosome
Parent terms: is a mRNA splicing, via spliceosome
Child terms with annotated genes: mRNA 5'-splice site recognition (200)
Aspect: biological process
Evidence codes: IBA biological aspect of ancestor; IEA electronic annotation; ISO sequence orthology; ISS sequence or structural similarity

Genes annotated directly (8):
- Sf3a1 (splicing factor 3a, subunit 1): involved in, IEA; IBA
- BC005624 (cDNA sequence BC005624): involved in, ISO
- Sde2 (SDE2 telomere maintenance homolog (S. pombe)): involved in, ISS; IBA; IEA; ISO
- Rbm22 (RNA binding motif protein 22): involved in, ISS; IEA; ISO
- Wbp4 (WW domain binding protein 4): involved in, ISS; IEA; ISO
- Ccdc12 (coiled-coil domain containing 12): involved in, ISS; ISO
- Ncbp2 (nuclear cap binding protein subunit 2): involved in, IEA; ISS
- Dcps (decapping enzyme, scavenger): involved in, ISS; IEA; ISO

Genes annotated directly: involved in, IBA (17):
Bcas2, Cactin, Cwc22rt3, Sf3a3, Cwc15, Clns1a, Sart1, Syf2, Prpf4, Aar2, Slu7, Yju2, Sf1, Sf3b1, Cwc22, Yju2b, Prpf8

Genes annotated directly: involved in, IEA (4):
Prpf40b, Rbm17, Prpf40a, Prpf4b

Further genes annotated to more specific terms (200):
Gm25730, Gm24924, Gm25704, Gm24547, Gm24038, Gm24200, Gm23330, Gm25541, Gm23249, Gm25124, Gm22361, Gm25201, Gm24305, Gm23895, Gm23336, Gm23494, Gm25308, Gm25184, Gm24621, Gm24831, Gm23470, Gm24890, Gm23303, Gm22350, Gm23294,
Gm23737, Gm23099, Gm23467, Gm22739, Gm22738, Gm22456, Gm23511, Gm23040, Gm25650, Gm22810, Gm25004, Gm22082, Gm24036, Gm23100, Gm23464, Gm23980, Gm24152, Gm23692, Gm24622, Gm24030, Gm22847, Gm24145, Gm24922, Gm25831, Gm23458,
Gm22105, Gm23735, Psip1, Gm23054, Gm23928, Gm23741, Gm22945, Gm26264, Gm26007, Gm25699, Gm25411, Gm26442, Gm23109, Gm22283, Gm25140, Gm22656, Gm24524, Gm23738, Gm22220, Gm23031, Gm23447, Gm25581, Gm24940, Gm23680, Gm22248,
Sfswap, Gm24004, Gm24274, Gm23240, Gm25818, Rnu11, Gm26150, Gm23101, Gm24136, Gm22507, Gm25938, Gm25515, Gm23435, Gm23376, Gm23497, Gm24291, Gm23000, Gm24833, Gm23796, Gm24526, Gm23405, Gm25489, Gm23727, Srsf12, Gm25481,
Gm26361, Gm25260, Gm25682, Gm23540, Gm24929, Gm26249, Gm23879, Gm25309, Gm23050, Gm24626, Gm24725, Gm26505, Gm25514, Gm22534, Gm26263, Gm25728, Gm22979, Gm26146, Gm24788, Gm26312, Gm25130, Gm25587, Gm22145, Gm25721, Gm25542,
Gm25134, Gm23239, Gm22513, Gm25630, Gm22031, Gm23441, Gm24046, Gm26357, Gm24192, Gm23230, Gm26057, Gm23322, Gm24409, Gm25589, Gm22054, Gm26044, Gm22741, Gm24032, Gm26110, Gm25785, Gm24251, Gm22126, Gm22658, Gm23664, Gm24671,
Gm22866, Gm22177, Gm25926, Gm24056, Gm23972, Gm26046, Gm25189, Gm23226, Gm25338, Snrpc, Prpf39, Srsf1, Gm25115, Gm25421, Gm24446, Gm26126, Gm23021, Gm23838, Gm23509, Gm22043, Gm22978, Gm23485, Gm25796, Gm26121, Gm25627,
Gm25005, Gm22826, Gm26473, Gm23510, Gm22472, Gm22155, Gm22042, Gm24405, Gm23518, Gm23238, Gm25513, Gm26244, Gm23039, Gm25097, Gm24624, Gm22809, Gm22868, Gm23845, Gm24691, Gm25280, Gm23850, Gm24041, Gm22713, Gm24977, Gm23686
